# MRGBP

Organism: Homo sapiens
Source: Harmonizome dataset Pathway Commons Protein-Protein Interactions
Set type: interacting protein
Association: protein-protein associations from low-throughput or high-throughput protein-protein interaction data
Measurement: association by data aggregation

MRG/MORF4L binding protein.  (NCBI Entrez Gene Database, 55257)

Genes (380):
AGK, HSPB1, HK1, HNRNPC, NAV3, ATP5F1C, ACTB, ITGAL, AIFM2, H2AC13, FASTKD1, SRCAP, TNR, CCM2L, MAP3K7, MUC3A, RPL26L1, NPC1L1, EAF1, CYP2U1, HSPA4, USP48, KIF12, PSMA3, SQOR,
KMT2A, MRPL14, JUN, NRF1, KIAA0319, ALPK3, GABRR1, PPP2R3B, PRR11, SMARCA5, ABRA, HOXA10, RPS16, NOMO2, DPM1, SDHA, RPP30, ERBIN, LUZP1, PKM, ETV3, AHNAK, H2AC1, SH3RF1, RUVBL2,
RRM1, ELAVL1, SNX19, TUBB2A, TRRAP, ABCA1, GPR158, FRMPD4, LIMS1, TUBA1A, NCOR1, FERMT3, KAT5, MTRF1, MIB1, GEMIN5, POLR3A, CDC42EP1, DDX47, USP36, SETX, LRRK2, POLG, CDK5RAP2, LGALS7B,
CENPV, CALD1, WIPF1, BRWD1, PSMD2, NPR1, TUBA4A, MBTD1, DIP2A, ZNF106, C4A, FRMD6, SEC11C, ARID5B, HSPA1L, H2BC14, TDG, AP4B1, GSK3B, CHAF1B, DDX24, SYNE1, SUCLG2, TCF3, PGD,
RAB11FIP5, CACNA1G, SIN3B, LMNA, ANLN, MAP3K5, ZNHIT1, TRAK1, PLSCR4, PDS5B, MAP3K1, HNRNPU, ACTC1, GFPT1, ELFN1, DYNLRB1, DIRAS2, CTBP1, ACTG1, ZNF740, ZZEF1, CLEC11A, SH3BP4, RUVBL1, KPNB1,
ERP44, H2AZ1, H2AC14, CALCOCO2, EHHADH, EXOSC1, NFIL3, CAVIN3, BAHCC1, PLOD2, ING1, CPSF2, ZBTB40, KIF20B, RBFOX2, RPS21, RRP1B, PLEKHH1, FLNA, MAP7D1, PHF20, MYO1D, USP10, LCN12, MORF4L2,
UBA1, H2AC12, AHNAK2, H2AC6, UBA52, LRP1B, MRTFA, RBFA, MAGEB10, DMAP1, FZR1, FOSL2, ATM, MCTP2, TUBB6, HSPA1B, IL16, SLC25A10, PRRC2A, CASTOR3P, KARS1, MATN4, NRDC, ADAMTS20, H2BC21,
CBFB, SNRPD2, KALRN, MIDEAS, TPH1, CEP55, TXN, MFHAS1, ATP6V1D, HSD17B4, ETV6, BUB1, SMTN, PML, ACTA1, TMPRSS11A, CSF1, PFDN2, FAF2, H2AC19, PCBP2, INO80, MAGI1, POP4, NCOR2,
RIMS2, RBBP7, ARID4B, ERVK-19, PPA2, ACTL6A, OPHN1, EPC1, AJAP1, TRPM1, MORF4L1, RPS2, MUC5AC, SHANK2, HOXB5, DACT1, CSMD2, DUSP15, FANCM, FN1, SIPA1L3, YAF2, MED12L, BICRA, ACACB,
TRABD2A, PADI2, CNOT11, TUFM, CDC26, MRFAP1, SHE, ING3, TRAP1, DIP2B, SBNO2, H2AC21, RAD50, FAM117B, QPCTL, LGALS1, TPP1, MYC, OBSCN, XYLT1, PDHA2, UBTF, TAF2, ZFHX3, DDX51,
BRD8, RPS27L, ACACA, CKAP4, H2AC4, PTBP1, PALD1, KANK2, CYBA, DYNC1LI1, FOXC2, BRD10, ZC3H18, PREX2, XKRX, H2AC20, MCM4, PITX2, SGO2, CTR9, TUBB, ZNF354B, ADNP, PLA2G4A, PDLIM4,
OTUD4, DNAH8, ABCB1, INSM1, HCFC2, INO80C, NAIP, CFL1, UBC, RALGAPA1, ACTR6, ATP5PO, ZNF703, PRG4, KPNA2, EP400, CROCC, H1-1, TNFRSF18, AGPAT1, LBX2, WDFY3, RBM10, NUP98, IGF2BP2,
ZNF541, MAP1A, IL1B, SMYD4, ACTR8, FZD10, TUBB3, SERPINH1, RPRD2, RAG1, PSMC1, TNPO1, NFRKB, MCF2L2, ARFGAP1, H2AC7, KCNG3, H2AC25, CNOT4, BPTF, TEX2, ZBTB18, HNRNPM, H3-3A, SDF4,
HADHB, TMEM131L, RUNX2, YEATS4, RFX7, TFPT, CFAP91, CNTN5, CDV3, TENM2, UQCRFS1, ST6GALNAC6, SAMD9L, KLF10, SMC6, H2AZ2, ABCA9, RSL1D1, MEAF6, MAX, H4C6, MAST4, NPTX2, ARG1, ACTR5,
ZC3H7B, SUCLG1, SNRPF, PHF6, PPIP5K2, TBL2, HNRNPK, DENND6B, DNAJB12, PRKAR1B, RUNX1, GTF3C4, EPC2, SPATA31H1, INO80E, DHX58, CEP170, DENND3, VAV2, IMMT, SACS, RBM39, CLSTN1, TNS2, LOX,
VPS72, INO80B, HIRA, MYO18A, ZNF586

Link: http://www.ncbi.nlm.nih.gov/gene/55257
